microRNA set: AHSA2
Species: Homo sapiens
Database: miEAA, NPInter mature

microRNAs (19):
- hsa-miR-1298-5p
- hsa-miR-145-3p
- hsa-miR-150-3p
- hsa-miR-154-3p
- hsa-miR-155-3p
- hsa-miR-186-3p
- hsa-miR-193b-3p
- hsa-miR-224-5p
- hsa-miR-296-3p
- hsa-miR-335-3p
- hsa-miR-365a-3p
- hsa-miR-365b-3p
- hsa-miR-369-3p
- hsa-miR-374a-3p
- hsa-miR-374b-3p
- hsa-miR-382-5p
- hsa-miR-483-3p
- hsa-miR-532-3p
- hsa-miR-668-3p
